GO term: glucosamine-6-phosphate deaminase activity
Species: Gallus gallus
Database: Gene Ontology annotations
Description: Catalysis of the reaction: D-glucosamine 6-phosphate + H2O = beta-D-fructose 6-phosphate + NH4.
Identifier: GO:0004342
Parent terms: is a deaminase activity
Aspect: molecular function
Evidence codes: IEA electronic annotation

Genes annotated directly (2):
- GNPDA2 (glucosamine-6-phosphate deaminase 2): enables, IEA
- GNPDA1 (glucosamine-6-phosphate deaminase 1): enables, IEA
